FHA domain binding
Canis lupus familiaris, Gene Ontology annotations

Binding to a FHA domain of a protein. The FHA domain is a phosphopeptide recognition domain found in many regulatory proteins, and consists of approximately 80-100 amino acid residues folded into an 11-stranded beta sandwich.

Identifier: GO:0070975
Synonyms: Forkhead-associated domain binding
Parent terms: is a protein domain specific binding
Aspect: molecular function
Evidence codes: IEA electronic annotation

Genes annotated directly (1):
- XRCC4 (X-ray repair cross complementing 4): enables, IEA
